CCAAT-binding factor complex
Drosophila melanogaster, Gene Ontology annotations

A heteromeric transcription factor complex that binds to the CCAAT-box upstream of promoters; functions as both an activator and a repressor, depending on its interacting cofactors. Typically trimeric consisting of NFYA, NFYB and NFYC subunits. In Saccharomyces, it activates the transcription of genes in response to growth in a nonfermentable carbon source and consists of four known subunits: HAP2, HAP3, HAP4 and HAP5.

Identifier: GO:0016602
Parent terms: is a RNA polymerase II transcription regulator complex
Aspect: cellular component
Evidence codes: IBA biological aspect of ancestor; IDA direct assay; IEA electronic annotation; NAS non-traceable author statement

Genes annotated directly (4):
- CG34224 (uncharacterized protein): part of, IEA
- Nf-YA (Nuclear factor Y-box A): part of, IDA PMID:17216611; NAS PMID:17216611; IBA; IEA
- Nf-YB (Nuclear factor Y-box B): part of, IDA PMID:17216611; NAS PMID:17216611; IEA; IBA
- Nf-YC (Nuclear factor Y-box C): part of, IDA PMID:17216611; NAS PMID:17216611; IBA
